# Brain_Bandres05_42genes

Organism: Homo sapiens
Source: GeneSigDB
Tissue: Brain
Study organism: Human
Platform: Clontech_Atlas_13K
Source paper: PMID 15980968, Table3a1

Table3a. Gene expression changes in T98G glioma cells (MGMT+) treated with BCNU during 24h The fold-change was in all genes <-2 or >2.

Genes (33):
ACTN1, ADRA1B, ARPC2, ARTN, COL9A1, ECM2, FNTA, GABRA2, GDI1, GOLGA2, GPR37, GTF2F1, HAGH, ICAM5, IKBKG, MSR1, NRTN, PFN1, PZP, RAD51, RGR, RIT2, SLC30A3, SMARCD1, SMPD2,
SNAPC1, SNAPC3, SNRPB2, SPRR2B, STXBP2, TLE3, TNFRSF11B, TRAF1
